Unchar-1 iModulon
Pseudomonas syringae pv. tomato DC3000, iModulonDB, dataset modulome

Function: colR/colS two component system, pyruvate metabolism, insecticidal toxins, groES, glycerol uptake, etc.
Category: Uncharacterized
Method: independent component analysis of an RNA expression compendium
Expression variance explained: 0.10%

Member genes:
- PSPTO_RS06455: SDR family oxidoreductase [Lipid transport and metabolism]
- PSPTO_2578: GTP cyclohydrolase I FolE2 [Nucleotide transport and metabolism]
- PSPTO_RS14755: DUF2946 domain-containing protein [Function unknown]
- PSPTO_RS15390: hypothetical protein
- PSPTO_3288: DUF2790 domain-containing protein [Function unknown]
- PSPTO_3289: hypothetical protein
- PSPTO_3569: DUF1652 domain-containing protein [Function unknown]
- glpF (PSPTO_4167): aquaporin [Carbohydrate transport and metabolism]
- glpK (PSPTO_4168): glycerol kinase GlpK [Nucleotide transport and metabolism]
- glpD (PSPTO_4170): glycerol-3-phosphate dehydrogenase [Energy production and conversion]
- gorA (PSPTO_4254): glutathione-disulfide reductase [Energy production and conversion]
- PSPTO_4267: TetR/AcrR family transcriptional regulator [Transcription]
- PSPTO_RS22145: SulP family inorganic anion transporter [Inorganic ion transport and metabolism]
- PSPTO_RS22150: hypothetical protein
- PSPTO_4272: SIR2 family protein [Transcription]
- PSPTO_RS22160: integrase arm-type DNA-binding domain-containing protein [Replication, recombination and repair]
- PSPTO_RS22165: hypothetical protein [Replication, recombination and repair]
- PSPTO_4277: alpha/beta hydrolase [Lipid transport and metabolism]
- PSPTO_4278: MFS transporter [Amino acid transport and metabolism]
- PSPTO_4279: metal-sensing transcriptional repressor [Function unknown]
- PSPTO_4282: hypothetical protein [Transcription]
- yiaY (PSPTO_4285): L-threonine dehydrogenase [Energy production and conversion]
- PSPTO_4287: alpha-xenorhabdolysin family binary toxin subunit B
- PSPTO_4289: TPM domain-containing protein [Function unknown]
- bglX (PSPTO_4290): beta-glucosidase BglX [Carbohydrate transport and metabolism]
- PSPTO_4291: sensor histidine kinase [Signal transduction mechanisms]
- PSPTO_4293: PAS domain-containing protein [Signal transduction mechanisms]
- hscC (PSPTO_4294): molecular chaperone HscC [Post-translational modification, protein turnover,and chaperones]
- PSPTO_4295: molecular chaperone DnaJ [Post-translational modification, protein turnover,and chaperones]
- PSPTO_4296: MFS transporter [Amino acid transport and metabolism]
- PSPTO_4298: flavin reductase family protein [Function unknown]
- PSPTO_4299: hypothetical protein
- PSPTO_RS29950: hypothetical protein
- PSPTO_4300: MFS transporter [Inorganic ion transport and metabolism]
- PSPTO_4301: DUF3396 domain-containing protein [Function unknown]
- pcaT (PSPTO_4306): MFS transporter [Amino acid transport and metabolism]
- PSPTO_4312: inorganic phosphate transporter [Inorganic ion transport and metabolism]
- sbcB (PSPTO_4316): exodeoxyribonuclease I [Replication, recombination and repair]
- PSPTO_4317: RDD family protein [Function unknown]
- PSPTO_4318: stage II sporulation protein M [Function unknown]
- PSPTO_4319: DUF4129 domain-containing protein [Function unknown]
- PSPTO_4320: DUF4350 domain-containing protein [Cell wall/membrane/envelope biogenesis]
- PSPTO_RS22405: hypothetical protein [Replication, recombination and repair]
- PSPTO_4323: TetR family transcriptional regulator
- PSPTO_4324: hypothetical protein
- PSPTO_4325: hypothetical protein
- PSPTO_RS22435: ATP-binding protein [Function unknown]
- PSPTO_RS22440: IS5 family transposase
- hopE1 (PSPTO_4331): type III effector
- PSPTO_4333: MoxR family ATPase [Function unknown]
- PSPTO_4334: DUF58 domain-containing protein [Function unknown]
- PSPTO_4335: PilZ domain-containing protein
- pyk (PSPTO_4337): pyruvate kinase [Carbohydrate transport and metabolism]
- PSPTO_4338: iron-sulfur-binding ferredoxin reductase [Energy production and conversion]
- PSPTO_4339: fumarate hydratase [Energy production and conversion]
- PSPTO_4340: insecticidal toxin protein [Cell wall/membrane/envelope biogenesis]
- PSPTO_4344: RHS repeat protein [Cell wall/membrane/envelope biogenesis]
- PSPTO_4348: hypothetical protein
- PSPTO_4349: phosphatidylserine/phosphatidylglycerophosphate/cardiolipin synthase family protein [Lipid transport and metabolism]
- PSPTO_4350: YceI family protein [Function unknown]
- PSPTO_4351: hypothetical protein
- PSPTO_4352: serine hydrolase [Defense mechanisms]
- PSPTO_4353: GNAT family N-acetyltransferase [Function unknown]
- PSPTO_4360: NAD(P)-dependent oxidoreductase [Cell wall/membrane/envelope biogenesis]
- PSPTO_4362: amino acid transporter [Function unknown]
- sodB (PSPTO_4363): superoxide dismutase [Fe] [Energy production and conversion]
- PSPTO_4365: GGDEF and EAL domain-containing protein [Signal transduction mechanisms]
- PSPTO_4366: peptidase [Inorganic ion transport and metabolism]
- PSPTO_4367: c-type cytochrome [Energy production and conversion]
- PSPTO_4368: lipoprotein [Cell wall/membrane/envelope biogenesis]
- PSPTO_4369: DUF1513 domain-containing protein [Function unknown]
- PSPTO_4370: hypothetical protein
- inaA (PSPTO_4371): InaA protein [Signal transduction mechanisms]
- PSPTO_4372: class I SAM-dependent methyltransferase [Secondary metabolites biosynthesis, transport, and catabolism]
- colS (PSPTO_4373): HAMP domain-containing histidine kinase [Signal transduction mechanisms]
- colR (PSPTO_4374): response regulator transcription factor [Transcription]
- PSPTO_4375: phosphatase PAP2 family protein [Function unknown]
- groES (PSPTO_4377): co-chaperone GroES [Post-translational modification, protein turnover,and chaperones]
- fxsA (PSPTO_4379): membrane protein FxsA [Function unknown]
- PSPTO_4380: SDR family oxidoreductase [Lipid transport and metabolism]
- PSPTO_4381: DUF481 domain-containing protein [Cell wall/membrane/envelope biogenesis]
- PSPTO_4382: MGMT family protein [Replication, recombination and repair]
- PSPTO_4383: AmpG family muropeptide MFS transporter [Carbohydrate transport and metabolism]
- PSPTO_4384: hypothetical protein
- PSPTO_4387: hypothetical protein
- PSPTO_RS22740: DUF1911 domain-containing protein [Function unknown]
- PSPTO_4525: hypothetical protein
- PSPTO_RS25640: DUF1534 domain-containing protein
